microRNA set: ZNHIT3
Species: Homo sapiens
Database: miEAA, NPInter mature

microRNAs (40):
hsa-miR-100-3p, hsa-miR-1290, hsa-miR-141-3p, hsa-miR-15b-5p, hsa-miR-16-1-3p, hsa-miR-190a-5p, hsa-miR-195-3p, hsa-miR-19a-3p, hsa-miR-19b-1-5p, hsa-miR-19b-2-5p, hsa-miR-200a-3p, hsa-miR-2052, hsa-miR-3120-3p, hsa-miR-3137, hsa-miR-338-3p, hsa-miR-34b-3p, hsa-miR-378a-5p, hsa-miR-424-3p, hsa-miR-424-5p, hsa-miR-494-3p, hsa-miR-497-3p, hsa-miR-503-3p, hsa-miR-543, hsa-miR-548a-5p, hsa-miR-548b-3p,
hsa-miR-548c-3p, hsa-miR-548d-3p, hsa-miR-548g-3p, hsa-miR-548h-5p, hsa-miR-548i, hsa-miR-548j-5p, hsa-miR-548n, hsa-miR-548w, hsa-miR-559, hsa-miR-573, hsa-miR-589-3p, hsa-miR-590-3p, hsa-miR-624-3p, hsa-miR-7-2-3p, hsa-miR-888-3p
